Disease: visceral heterotaxy 12
Species: Homo sapiens
Database: Rat Genome Database disease ontology annotations
Description: A visceral heterotaxy that is characterized by defects in the asymmetric positioning of visceral organs across the left-right axis, known as laterality defects and that has material basis in homozygous or compound heterozygous mutation in the CIROP gene on chromosome 14q11.
Identifier: DOID:0051026
Synonyms: HTX12; Visceral Heterotaxy 12, Autosomal
Parent terms: is a autosomal recessive disease; is a Visceroatrial Heterotaxy, Autosomal Recessive
Evidence codes: IAGP association of genotype and phenotype

Genes annotated directly (1):
- CIROP (ciliated left-right organizer metallopeptidase): IAGP from ClinVar; IAGP from OMIM; IAGP from ClinVar PMID:25741868; 1 more
